# increased glutamate-ammonia ligase activity

Organism: Schizosaccharomyces pombe
Source: PomBase single-locus phenotype annotations

A molecular function phenotype in which the observed rate of glutamate-ammonia ligase activity is increased.

Genes whose perturbation gives this phenotype (1):
- gln1 (glutamate-ammonia ligase Gln1): gln1+ (wild_type, Overexpression, Enzyme assay data) PMID:2900077

Further genes annotated to more specific terms (1):
- php4 (CCAAT-binding factor complex repressor Php4)

Identifier: FYPO:0002270
Synonyms: increased glutamine synthetase activity; increased glutamylhydroxamic synthetase activity; increased GS activity
Parent terms: is a increased catalytic activity; is a abnormal glutamate-ammonia ligase activity
Child terms with annotated genes: increased glutamate-ammonia ligase activity during cellular response to iron ion starvation (1)
